Organism: Homo sapiens
Source: MSigDB 2026.2.Hs, Human Phenotype Ontology

Members (72):
- ACVR2B (activin A receptor type 2B)
- BRWD1 (bromodomain and WD repeat domain containing 1)
- CCDC39 (coiled-coil domain 39 molecular ruler complex subunit)
- CCDC40 (coiled-coil domain 40 molecular ruler complex subunit)
- CCNO (cyclin O)
- CDON (cell adhesion associated, oncogene regulated)
- CFAP221 (cilia and flagella associated protein 221)
- CFAP298 (cilia and flagella associated protein 298)
- CFAP300 (cilia and flagella associated protein 300)
- CFAP45 (cilia and flagella associated protein 45)
- CFAP74 (cilia and flagella associated protein 74)
- CFC1 (cryptic, EGF-CFC family member 1)
- CIROZ (ciliated left-right organizer protein containing ZP-N domains)
- CLXN (calaxin)
- DAND5 (DAN domain BMP antagonist family member 5)
- DAW1 (dynein assembly factor with WD repeats 1)
- DNAAF1 (dynein axonemal assembly factor 1)
- DNAAF11 (dynein axonemal assembly factor 11)
- DNAAF19 (dynein axonemal assembly factor 19)
- DNAAF2 (dynein axonemal assembly factor 2)
- DNAAF3 (dynein axonemal assembly factor 3)
- DNAAF4 (dynein axonemal assembly factor 4)
- DNAAF5 (dynein axonemal assembly factor 5)
- DNAAF6 (dynein axonemal assembly factor 6)
- DNAH1 (dynein axonemal heavy chain 1)
- DNAH11 (dynein axonemal heavy chain 11)
- DNAH5 (dynein axonemal heavy chain 5)
- DNAH7 (dynein axonemal heavy chain 7)
- DNAH9 (dynein axonemal heavy chain 9)
- DNAI1 (dynein axonemal intermediate chain 1)
- DNAI2 (dynein axonemal intermediate chain 2)
- DNAJB13 (DnaJ heat shock protein family (Hsp40) member B13)
- DNAL1 (dynein axonemal light chain 1)
- DRC1 (dynein regulatory complex subunit 1)
- DRC2 (dynein regulatory complex subunit 2)
- DRC4 (dynein regulatory complex subunit 4)
- FOXJ1 (forkhead box J1)
- FRYL (FRY like transcription coactivator)
- GAS2L2 (growth arrest specific 2 like 2)
- GDF1 (growth differentiation factor 1)
- GPC3 (glypican 3)
- GPC4 (glypican 4)
- HYDIN (HYDIN axonemal central pair apparatus protein)
- LRRC56 (leucine rich repeat containing 56)
- MCIDAS (multiciliate differentiation and DNA synthesis associated cell cycle protein)
- MEGF8 (multiple EGF like domains 8)
- MMP21 (matrix metallopeptidase 21)
- MYCN (MYCN proto-oncogene, bHLH transcription factor)
- NEK10 (NIMA related kinase 10)
- NME5 (NME/NM23 family member 5)
- NME8 (NME/NM23 family member 8)
- NPHP3 (nephrocystin 3)
- ODAD1 (outer dynein arm docking complex subunit 1)
- ODAD2 (outer dynein arm docking complex subunit 2)
- ODAD3 (outer dynein arm docking complex subunit 3)
- ODAD4 (outer dynein arm docking complex subunit 4)
- OFD1 (OFD1 centriole and centriolar satellite protein)
- RAB23 (RAB23, member RAS oncogene family)
- RFWD3 (ring finger and WD repeat domain 3)
- RPGR (retinitis pigmentosa GTPase regulator)
- RSPH1 (radial spoke head component 1)
- RSPH3 (radial spoke head 3)
- RSPH4A (radial spoke head component 4A)
- RSPH9 (radial spoke head component 9)
- SPAG1 (sperm associated antigen 1)
- SPEF2 (sperm flagellar and cilia associated 2)
- STK36 (serine/threonine kinase 36)
- TTC12 (tetratricopeptide repeat domain 12)
- WDR35 (WD repeat domain 35)
- YARS1 (tyrosyl-tRNA synthetase 1)
- ZIC3 (Zic family zinc finger 3)
- ZMYND10 (zinc finger MYND-type containing 10)

Gene list: HP_POLYSPLENIA
Polysplenia. Polysplenia is a congenital disease manifested by multiple small accessory spleens. [https://orcid.org/0000-0002-0736-9199]
Exact source: HP:0001748
